# Palmitoyltransferases (PCSPT)

Organism: Drosophila melanogaster
Source: FlyBase gene groups

Members (27):
Patsas, CG5880, CG17195, Ykt6, whd, CG17197, CG4676, CG17287, Spt-I, lace, CG17075, Hip14, CG10344, CG17196, CG4956, CG17198, app, CG13029, Dnz1, rasp, CG8314, CPT2, CG4483, CG5196, CG1407,
Zdhhc8, CG18810

Identifier: FBgg0001205
Parent terms: subgroup of Non-aminoacyl acyltransferases (NAAAT)
